Organism: Homo sapiens
Source: Human Protein Atlas

Genes (93):
- OAS2 (2'-5'-oligoadenylate synthetase 2)
- POLD1 (DNA polymerase delta 1, catalytic subunit)
- PARP11 (poly(ADP-ribose) polymerase family member 11)
- MAB21L1 (mab-21 like 1)
- ART1 (ADP-ribosyltransferase 1)
- TENT4A
- POLM (DNA polymerase mu)
- TENT5B
- PARP14 (poly(ADP-ribose) polymerase family member 14)
- TAMM41 (TAM41 mitochondrial translocator assembly and maintenance homolog)
- PRIM1 (DNA primase subunit 1)
- PARP3 (poly(ADP-ribose) polymerase family member 3)
- TENT5C
- SIRT4 (sirtuin 4)
- MTPAP (mitochondrial poly(A) polymerase)
- PARP10 (poly(ADP-ribose) polymerase family member 10)
- SIRT6 (sirtuin 6)
- PARP8 (poly(ADP-ribose) polymerase family member 8)
- POLN (DNA polymerase nu)
- PARP16 (poly(ADP-ribose) polymerase family member 16)
- TRNT1 (tRNA nucleotidyl transferase 1)
- TENT5D
- TUT1 (terminal uridylyl transferase 1, U6 snRNA-specific)
- POLA1 (DNA polymerase alpha 1, catalytic subunit)
- UAP1 (UDP-N-acetylglucosamine pyrophosphorylase 1)
- TUT4 (terminal uridylyl transferase 4)
- ART5 (ADP-ribosyltransferase 5)
- POLG (DNA polymerase gamma, catalytic subunit)
- POLL (DNA polymerase lambda)
- OAS3 (2'-5'-oligoadenylate synthetase 3)
- PAPSS1 (3'-phosphoadenosine 5'-phosphosulfate synthase 1)
- UAP1L1 (UDP-N-acetylglucosamine pyrophosphorylase 1 like 1)
- REV3L (REV3 like, DNA directed polymerase zeta catalytic subunit)
- RNGTT (RNA guanylyltransferase and 5'-phosphatase)
- TUT7 (terminal uridylyl transferase 7)
- PARP12 (poly(ADP-ribose) polymerase family member 12)
- TENT4B
- POLR3B (RNA polymerase III subunit B)
- PCYT2 (phosphate cytidylyltransferase 2, ethanolamine)
- FLAD1 (flavin adenine dinucleotide synthetase 1)
- UGP2 (UDP-glucose pyrophosphorylase 2)
- GDPGP1 (GDP-D-glucose phosphorylase 1)
- PCYT1A (phosphate cytidylyltransferase 1A, choline)
- TERT (telomerase reverse transcriptase)
- DNTT (DNA nucleotidylexotransferase)
- POLK (DNA polymerase kappa)
- PNPT1
- NMNAT3 (nicotinamide nucleotide adenylyltransferase 3)
- POLE (DNA polymerase epsilon, catalytic subunit)
- POLI (DNA polymerase iota)
- POLQ (DNA polymerase theta)
- PARP15 (poly(ADP-ribose) polymerase family member 15)
- RPAP1 (RNA polymerase II associated protein 1)
- FPGT (fucose-1-phosphate guanylyltransferase)
- POLR2B (RNA polymerase II subunit B)
- POLR1A (RNA polymerase I subunit A)
- OAS1 (2'-5'-oligoadenylate synthetase 1)
- REV1 (REV1 DNA directed polymerase)
- CRPPA (CDP-L-ribitol pyrophosphorylase A)
- TENT5A
- TNKS2 (tankyrase 2)
- GMPPB (GDP-mannose pyrophosphorylase B)
- CHRAC1 (chromatin accessibility complex subunit 1)
- CMAS (cytidine monophosphate N-acetylneuraminic acid synthetase)
- GALT (galactose-1-phosphate uridylyltransferase)
- POLH (DNA polymerase eta)
- PARP4 (poly(ADP-ribose) polymerase family member 4)
- SELENOO (selenoprotein O)
- NMNAT2 (nicotinamide nucleotide adenylyltransferase 2)
- PARP2 (poly(ADP-ribose) polymerase 2)
- PARP1 (poly(ADP-ribose) polymerase 1)
- MOCS3 (molybdenum cofactor synthesis 3)
- POLR3A (RNA polymerase III subunit A)
- CDS1 (CDP-diacylglycerol synthase 1)
- NMNAT1 (nicotinamide nucleotide adenylyltransferase 1)
- PRIMPOL (primase and DNA directed polymerase)
- PARP6 (poly(ADP-ribose) polymerase family member 6)
- PAPSS2 (3'-phosphoadenosine 5'-phosphosulfate synthase 2)
- POLB (DNA polymerase beta)
- TIPARP (TCDD inducible poly(ADP-ribose) polymerase)
- POLR1B (RNA polymerase I subunit B)
- COASY (Coenzyme A synthase)
- ART3 (ADP-ribosyltransferase 3 (inactive))
- ART4 (ADP-ribosyltransferase 4 (inactive) (Dombrock blood group))
- POLRMT (RNA polymerase mitochondrial)
- CDS2 (CDP-diacylglycerol synthase 2)
- THG1L (tRNA-histidine guanylyltransferase 1 like)
- FICD (FIC domain protein adenylyltransferase)
- CGAS (cyclic GMP-AMP synthase)
- TNKS (tankyrase)
- PCYT1B (phosphate cytidylyltransferase 1B, choline)
- MB21D2 (Mab-21 domain containing 2)
- PARP9 (poly(ADP-ribose) polymerase family member 9)

Gene class: Nucleotidyltransferase
